microRNA set: ADAM22
Species: Homo sapiens
Database: miEAA, miRTarBase mature

microRNAs (21):
- hsa-miR-3148
- hsa-miR-33b-3p
- hsa-miR-3692-5p
- hsa-miR-371a-3p
- hsa-miR-371b-3p
- hsa-miR-451b
- hsa-miR-4704-5p
- hsa-miR-4712-5p
- hsa-miR-4716-5p
- hsa-miR-515-3p
- hsa-miR-519e-3p
- hsa-miR-539-5p
- hsa-miR-5580-5p
- hsa-miR-5581-3p
- hsa-miR-570-3p
- hsa-miR-5701
- hsa-miR-6080
- hsa-miR-6124
- hsa-miR-624-5p
- hsa-miR-6782-3p
- hsa-miR-770-5p
